mmu-miR-208a
Mus musculus, miRecords validated targets

Validated targets (1):
- Med13 (mediator complex subunit 13): PMID 17379774
